Set: HES-3
Species: Homo sapiens
Database: Enrichr library Tissue Protein Expression from ProteomicsDB
Set type: proteins with high abundance in a cell line or tissue by mass spectrometry
Resource: https://www.proteomicsdb.org/

Genes (301):
AKIP1, IDI2, TAFAZZIN, LRRC24, EFNB3, PRRT3, CDH22, ZNF484, KMT5A, PLEKHG7, ZNF804A, MAB21L1, SMO, LINC00470, GDF2, MS4A7, ATP1B2, FCRL6, IRX6, RND2, HRH2, RNF133, C9orf163, OR2S2, SLC26A7,
SLITRK2, PCDHB4, SLC9A4, SEZ6L, TBX5, LINC03122, FTHL17, CRHBP, ALPK1, KCNV2, PRRX2, PCDHA13, NRN1, PCDHGA10, OR14C36, CST8, C12orf76, KRTAP8-1, SLC32A1, BSX, ZIC5, ICOS, C10orf71, MEGF10, FGF13,
ZNF724, HTR3C, SEC14L6, RIMS1, POU3F3, NKX2-8, C16orf46, NPPC, VPREB1, RUBCNL, ASB13, CFAP92, TSPAN5, PCDHGA8, DDI2, LRIG3, DPEP3, NPVF, IHO1, LEFTY1, SOX11, MFRP, MARCHF8, LINC01546, STEAP1B,
SMAD7, OMG, SLC4A11, LINC00310, OR4S2, ZNF300, SLC47A2, MAB21L3, LAYN, GPR160, ZNF174, SPATS1, ZSWIM2, SPRN, RBM11, GABRA2, OLIG3, OTOGL, FAM151B, RGMA, MUC20, OR2A5, NLGN3, HLA-DQA2, ZNF692,
DLX3, OPN3, LAMB4, PRDM9, NTMT2, IQCH, C11orf16, WNT3, MOB3B, CST11, GARIN4, CREB3L1, NOX5, GPR174, PIWIL3, UNC5D, TRIM50, CSTL1, KDR, NMU, SAP25, VGLL3, PKD1L3, XKR4, IL2RB,
KCNQ2, ZC3H12D, COX4I2, ANKRD30BL, IFNA14, PDZD9, SLCO4C1, ZNF180, TMEM98, CIMAP1C, BMP4, ASIC3, C1QTNF8, POM121L2, GDAP1L1, ARMS2, ADGRB2, KCNT1, ZNF263, SCRG1, WNT11, UGT3A2, PLIN5, BEX5, GALR3,
TMEM86A, PCDHGA3, KLK15, C22orf15, ARL13A, BFSP2, SEMA6A, DRC2, SLC1A2, LFNG, EDN3, IGLON5, ATF6B, HS6ST3, SLC26A9, PDE11A, ART5, CACNA2D3, NAIF1, ZNF628, TNFRSF10D, PIH1D2, SCNN1A, LINC00313, SPMIP4,
TRBC2, IQCJ, CAPN14, FAM209A, ZNF84, C1QTNF12, MEIS3P2, TMEM88, POLR2MP1, GJB5, TRIM64C, IFI44L, HOXC6, CLCA3P, FCER2, RNF145, CBY3, CHRNA1, NR6A1, E2F1, ZNF839, CLEC4A, DAOA, ANKRD33, NPAS4,
PPP1R27, FRMD6-AS1, NTN3, SSPOP, CER1, KIR3DX1, MYB, ZNF7, NANOS1, FZD5, KLRC3, EMILIN3, NKAIN1, ODAD3, LBX2, SPHKAP, HHLA2, MARCHF10, ZNF554, GRHL3, SIX6, TSPO, ZNF83, ZNF490, LAG3,
USP44, SEMA4F, PDCL2, IGFBPL1, HSP90AB3P, IMPG2, TEKT2, ZNF114, TRIM17, NECAB3, SP8, TAFA1, SRY, INS, FBXL16, MAK, ZNF793, RAET1E, WHAMMP3, UGT2B11, DUSP13B, NXF3, NLGN4Y, FBXW7, SPMIP7,
ZIC3, IL26, ST6GALNAC3, DNAJC28, ABHD12B, ZNF493, CCNI, CCDC85A, NTF4, STK31, TAS1R2, CFAP53, SNAP91, CYB5R5, TPSG1, HEATR4, TTC32, EBPL, TLCD2, SALL4, PLSCR2, BATF2, CCDC17, INAVA, MEP1B,
TCP11, ZNF175, SAMSN1, BTBD6, TMEM185A, OTX2, DEMA1, SSX4, PCDHA4, SLCO1B1, ZNF850, ZNF581, COP1, NPAS3, DLG2, KCNU1, SHCBP1L, BHLHE23, TLR4, TBX6, C1orf87, GRIA1, CCNP, LIF, CA7,
SOX14
